BIOCARTA_IFNA_PATHWAY
Homo sapiens, MSigDB C2, Enrichment Map gene sets

Genes (9):
IFNA1 IFNAR1 IFNAR2 IFNB1 IRF9 JAK1 STAT1 STAT2 TYK2
